Gene set: PMC10273062-JCMM-27-1708-s001.xlsx-Sheet 1-BRCA AND UCEC NOT CESC NOT UCS NR4A2
Species: Homo sapiens
Database: Enrichr library Rummagene transcription factors
Study: PMC10273062
Set type: gene sets mined from supplementary tables of open-access papers
Resource: https://rummagene.com/

Genes (105):
ALPG, ALPI, ALPP, BPIFA1, BPIFB6, CDC20B, CDK5R2, CEACAM1, CEACAM5, CEACAM6, CEACAM7, CGA, CHGA, CLPSL2, CNGA2, COX7B2, CPLX2, CSTL1, CT45A1, CT45A10, CT45A2, CT45A3, CT45A5, CT45A6, CT45A7,
CT45A8, CT45A9, DEFB126, DMRT1, EEF1A2, EPHA8, FGF21, FOXG1, GABRG2, GLYATL3, H2AC4, H2AC8, H3C13, H3C14, H3C15, HMX3, HOXC12, IL19, INSM1, ITIH1, KLHL1, LHFPL5, LIN28A, LIN28B, LRTM2,
LYZL1, LYZL2, MAFA, MAGEA1, MAGEA10, MAGEA11, MAGEA12, MAGEA2, MAGEA2B, MAGEA3, MAGEA4, MAGEA6, MAGEA8, MAGEA9, MAGEA9B, MAGEC2, MMP13, MS4A15, MUC2, MUC5AC, NKX2-2, NXPH1, OR1F1, OR1F2P, OR56A3,
PRSS1, PRSS2, PRSS3, PRSS3P2, PSG1, PSG3, PSG4, PSG6, PSG7, PSG8, PSG9, SIX3, SOHLH1, SOX11, SPINK4, TBX10, TCHHL1, TEX19, TRIM15, ZFP42, ZNF117, ZNF490, ZNF595, ZNF708, ZNF716,
ZNF718, ZNF726, ZNF728, ZNF732, ZNF90
